Organism: Homo sapiens
Source: ChEA3 tissue library, liver
Content: genes co-expressed with the factor in samples of this tissue

Co-expressed genes (300):
SHKBP1, AGTRAP, GRK6, SF3A2, RGS19, MAP1S, DGKZ, ZNF574, DEDD2, SNRPB, GMIP, CORO7, ABHD17A, MAF1, MOB3A, CCDC88B, SSBP4, CYBA, CAPN10, RALY, TRABD, ARHGAP27, SIPA1, GFI1, TSEN54,
YDJC, ARHGEF1, PPP6R1, ZNF668, EIF4A3, ARHGAP45, DEF6, RPS6KA1, PIM2, CARMIL2, EFHD2, PKN1, RAVER1, RRP9, ADISSP, CHTF18, FCHO1, PWWP2B, SLC52A2, SYTL1, IER5, CCDC137, DDX39A, FGR, IL27RA,
ZNF628, IMPDH1, PRICKLE3, MED15, RASSF1, DOHH, TBCB, GRK2, TNIP2, TRPM2, RHOG, PRKD2, ARHGAP4, LINGO3, LSP1, ADGRE5, EIF3G, GNB1L, RNF166, DCAF15, CDT1, PKMYT1, FARSA, SF3B4, ADAM8,
TCIRG1, EHD1, CPNE1, WDR62, RPUSD1, FBXL14, UBL7, AP5B1, ABHD16B, DLL3, SH2B2, PSTPIP1, TEDC2, CORO1A, NFKBIE, DHX34, MYO1F, IER2, DTNBP1, TRMT6, SIRT7, SAMD10, SAC3D1, ZYX, ACD,
CCDC85B, LRFN1, PIK3CD, STK11IP, TWF2, TMEM201, S1PR4, CCDC97, RHBDF2, RNASEH2A, SART1, UBE2S, TBCC, CEP131, AP5Z1, XRCC1, DDX49, DND1P1, MED25, BOLA2B, BOP1, TMC6, TAGAP, SGTA, RNPEPL1,
CD7, PPP1CA, CSTF2, RNF44, FGD3, TRMT61A, CYRIB, RASAL3, SEMA6B, TBL3, STRN4, RBM42, PIK3R5, RELB, STK32C, SOWAHD, PPAN, PLK1, ESS2, STK10, CARD9, CCDC22, NOC2L, POLD1, GPR132,
EHMT2, H2AX, ORAI1, EXOSC5, HAGHL, SPATC1L, NOC4L, ZNF408, TLNRD1, RINL, PAXX, FMNL1, PTGER4, SIRT6, JAK3, YJU2, ITGB2, DDX54, DUSP8P5, CDK5R1, DNM2, TRAIP, BRMS1, CD320, RHEBL1,
ZNF319, BORCS8-MEF2B, LMTK1, C19orf47, PITPNM1, TMC8, RPS16, WDR46, ZNF213, DPH2, QPCTL, PPP1R15A, PMAIP1, HSH2D, ACAP1, CSNK1G2, MRGBP, ITGAM, GTPBP3, NCAPH2, RPS15, CLIC1, POLR1G, AATF, TNFSF9,
CTDP1, RBCK1, CACNA2D4, UBC, PPM1G, FBXO46, SRM, KCNAB2, SPATA2, ARHGAP30, WRAP73, PFN1, SLC25A6, TONSL, NUDT1, APEX2, NT5C, EGR4, ALDOA, VASP, AGAP2, BORCS6, KATNB1, ATRIP, IDH3G,
TRIM65, JUN, LLNLF-173C4.2, AXIN1, ZNF335, PYCARD, PRMT2IP, MEF2B, BBC3, BRAT1, SAMD1, RAC2, NXT1, ZNF865, PRPF6, HENMT1, FBRSL1, PTPRCAP, RPLP1, IRAK1, ZNF74, SNRPA, TSSC4, ZFP64, SH2D2A,
RPLP2, MIIP, NELFA, OTUD1, DDX27, C1orf159, TBC1D10C, DUSP2, GRWD1, NAA80, NCLN, ADRM1, ZNF526, PTPN6, ABCD1, CDK5RAP1, UNC13D, NAA10, NSUN5, TAF6, UBALD2, CDCA3, EIPR1, SNU13, CLCN2,
SOX12, LIMK1, AIP, GMEB2, NCBP2AS2, TNF, PRMT1, B3GNT8, NCF1C, FBL, MRPL10, WDR18, CCL4L2, FUT7, CENPM, MLNR, SEPTIN1, DENND4B, TUBG1, MYO1G, PPP4C, CEP250, OSBPL7, REXO4, KLF2

Transcription factor: ZNF296 (zinc finger protein 296)
